Transcription factor: IRX3 (iroquois homeobox 3)
Species: Homo sapiens
Database: ChEA3, Enrichr query co-occurrence library
Content: the 300 genes that most often appear with the factor in gene lists submitted for enrichment analysis

Co-occurring genes (299):
IRX5, BHLHE40, EGR1, FOS, NCOA3, ID1, ID3, CCN2, NR2F2, IGFBP3, DDIT4, HOOK2, KLF4, TGFBI, DDR2, CCND1, IGFBP5, AURKB, FOXC1, IER3, DLEC1, CDKN1A, ID2, LRIG1, SERPINB8,
ADM, CCN1, CYP1B1, DUSP12, GATA3, SGK1, PXDN, SOX9, ITM2C, COL1A1, THBS1, GJA1, PHLDA1, IRX2, TXNIP, MLF2, CITED2, SERPINE2, IGFBP2, HSPB1, TINAGL1, MYC, CXXC1, NDRG1, ADAMTS1,
PTP4A3, MAFB, GATD3, GDF15, PCDHB16, COL5A1, FHL2, MEIS2, TIMP3, DPYSL2, ACKR3, CXCL12, CSTB, PRSS23, DUSP6, OSER1, EPAS1, SOX4, FST, CEBPB, EFNB2, CLU, COL4A1, CXCR4, JUN,
ERRFI1, CD44, HOOK1, BAMBI, MRTFA, GADD45G, CEBPD, TNC, IGFBP4, COL4A2, STC2, VIM, WNT5A, DHRS3, NRP1, SFRP1, EMP1, SMIM29, CDH11, EFEMP1, CELSR1, HTRA1, CAV1, COL3A1, JUNB,
TGFB2, MSX1, ANXA2, ZFP36L1, GAS1, IRX1, SULF2, CDH2, SOCS2, DUSP4, JAG1, EPHA4, CEBPA, CKB, PMEPA1, LEF1, VCAN, BCL6, COL1A2, CA2, LGALS3, INHBB, MGST1, BASP1, BTG2,
LPL, SERPINE1, LGALS1, PLPP3, S100A4, DSP, DCN, SPARC, DUSP5, PXMP2, ATF3, FOXA1, BMP4, IRS1, H19, TWIST1, RND3, CXCL10, MT2A, ID4, NR2F1, LPAR1, TNFRSF12A, SHISA2, VEGFA,
CADM1, SNAI2, FN1, ATP1B1, S100A6, TBX3, EDN1, MN1, AHNAK, VSIG2, NUPR1, KRT8, ACTA2, TFAP2A, CAMK2N1, FBXO32, C3, EBF3, EBF1, FABP5P1, PLK2, BMP2, SMAD6, PLPPR3, MGP,
COL6A1, CCL2, NFIB, IFITM3, KRT18, GADD45A, TPM1, RHOB, SELENOP, ANXA1, GADD45B, KRT19, MEIS1, RGS2, CRABP2, LGALS3BP, NR4A2, MAF, DPYSL3, SEMA3C, SLC7A5, F2R, FOSB, KLF6, GNG11,
BTG1, IGFBP6, COL5A2, H1-2, CRYAB, PRNP, ZFP36, MDK, COL18A1, IRS2, FGFR1, FZD2, ARID4A, GPX3, GSN, BMP7, PCDH7, CHEK2, ZBTB16, CPE, PDGFRA, CCND2, FZD7, MMP2, SLIT2,
TAGLN, CNTN1, AKAP12, GPNMB, HEY1, SFRP2, FADS1, EGLN3, NUAK1, PKDCC, IFITM2, FGFR2, KLF2, SLC2A1, THBD, PDK4, KIT, IGFBP7, ENC1, ALCAM, TGM2, S100A10, FGFR3, MYLK, SIX1,
ARL4C, CD9, TENT5A, PBX1, GAS6, DKK1, HHAT, DNPEP, FSTL1, RHOU, TIMP1, CD24, TUBA1A, TM4SF1, FLRT3, NFIA, HSPB8, EGR3, EFNA1, NNMT, TNS3, PSAT1, CTDSP2, NIBAN1, EGR2,
SOCS3, MEST, LGALSL, MECOM, LIMCH1, LUM, THBS2, TGFBR3, UNC5B, FBLN1, IGF2, ZFHX3, EPCAM, COL6A2, LOX, CDH13, MYL9, GBP2, BCL11B, APOE, ANKRD1, LOXL1, NFKBIA, BGN
